Set: ubiquinone metabolic process (GO:0006743)
Species: Caenorhabditis elegans
Database: WormEnrichr library GO Biological Process AutoRIF Predicted zscore
Set type: genes predicted for the term from their co-expression with genes already linked to it

Genes (200):
prk-1, hlh-11, unc-82, arrd-14, col-166, lfe-2, Y41D4A.7, C04E12.4, unc-13, T02B11.4, immt-1, mdt-15, pde-4, nrfl-1, ucr-2.2, xdh-1, ncx-2, tom-1, slc-25A37, mrpl-37, gfrl-1, daf-5, adah-1, hda-4, K03A11.5,
egl-10, hpd-1, ZC239.6, nhr-120, mop-25.1, rskn-2, nlg-1, kgb-1, ppm-2, C34F6.10, idh-2, mboa-3, pes-7, C33D9.3, gap-1, F32B5.6, nhl-1, unc-103, F21D12.3, F07A11.4, asb-2, nhr-88, math-26, haf-4, daf-9,
arc-1, dapk-1, gyg-1, gon-2, inx-16, F23B12.4, tmc-1, Y70G10A.3, F41C3.2, clec-72, drh-2, unk-1, tyr-1, idhb-1, cdh-10, fbxl-1, mgl-2, nep-2, hir-1, nkb-3, C45G7.13, ztf-17, glt-4, scav-1, cpna-1,
T01E8.1, pan-1, aco-1, spig-11, haf-9, fbxl-4, ampd-1, vha-16, nep-22, unc-49, adt-2, mml-1, mak-1, mef-2, nhr-85, tag-151, zmp-2, madf-9, Y43E12A.2, ceh-18, acy-3, gon-1, maph-1.1, ist-1, tps-2,
kcc-2, ucr-2.1, K02F3.2, got-1.2, F46G10.2, ZK470.2, slc-36.2, T22F7.4, sma-10, egl-8, saeg-1, pfk-1.1, tric-1B.1, sdha-1, unc-83, pho-4, faxc-2, vha-15, C44H9.5, R07E3.1, ncr-1, ifb-2, gfm-1, cps-6, F32B5.7,
dre-1, F09B12.3, mak-2, alh-5, dpyd-1, ifc-1, mrp-1, fozi-1, srr-4, Y15E3A.4, snf-3, bca-1, sek-1, gei-1, alh-12, myrf-1, ptr-8, nfs-1, ZK121.2, ilcr-1, pcp-3, srap-1, tax-6, ttr-18, adk-1,
ptr-14, jph-1, ZC190.4, klp-4, ace-2, T12D8.9, Y54F10AM.8, kvs-5, glt-1, gas-1, aat-5, gpd-2, del-9, kin-1, dnbp-1, lgc-50, asg-2, srlf-32, gob-1, sir-2.2, pgp-10, idhg-2, oac-46, ndnf-1, dpf-6,
meic-1, itx-1, nhr-45, ZK809.8, ncx-1, let-756, F45D3.2, F53B3.6, nep-11, pde-6, tpa-1, tps-1, rgs-4, F35F10.7, camt-1, rpy-1, xbx-5, pkg-2, F36A2.3, dlk-1, ncs-2, vha-20, mxl-3, cyp-13A2, F40A3.6
